microRNA set: Cdh12
Species: Mus musculus
Database: miEAA, miRTarBase mature

microRNAs (14):
- mmu-miR-122-5p
- mmu-miR-129-5p
- mmu-miR-1897-5p
- mmu-miR-297a-5p
- mmu-miR-297b-5p
- mmu-miR-297c-5p
- mmu-miR-3065-5p
- mmu-miR-340-5p
- mmu-miR-466d-5p
- mmu-miR-466i-5p
- mmu-miR-466k
- mmu-miR-466l-5p
- mmu-miR-574-5p
- mmu-miR-875-3p
